GZF1 (GDNF inducible zinc finger protein 1)
Homo sapiens, ChEA3 tissue library, cervix

Content: genes co-expressed with the factor in samples of this tissue

Co-expressed genes (300):
CIRSR, TMEM154, ARL11, KATNBL1, ACP7, RP11-208P4.1, RP11-83A24.1, PPBP, CGRRF1, RABIF, DDX10P1, ARHGAP19-SLIT1, CCR3, CXCR2, MAPK8IP2, ARG1, SIRPD, CMTM2, MANSC1, UBE2B, RESF1, RNF13, MTND5P24, RPL5P27, HTR7P1,
STARD3NL, JMJD1C, WAS, FCRL4, RPS10P16, IPO7P1, TMEM70, IL1R2, OSER1, ANP32D, RP11-297L17.6, BNIP3P28, OR52K3P, ATG3, THAP5P1, UBXN2B, RP5-1174J21.2, TPM3P8, BIN2, RP11-26H16.1, CD46P1, FFAR4, RP11-420K14.2, RP11-32P22.1, CXCL5,
KCNA1, RGS17, EIF3LP1, RP11-419L20.2, ATP5MC1P3, RP11-323C15.1, ZNF733P, RP13-313G19.2, YWHAQP7, NANOGP7, RPL34P3, NANOGP8, TTC39DP, ELOCP22, RPS6P21, BEND7P1, GCSHP4, USP12PX, RP11-489M13.1, RAB8B, RP11-157D18.2, NDUFB4P3, AC005189.6, RP11-1348G14.1, TRMT112P3,
RP11-680H20.1, RP11-496H15.2, ZNF626, TPM3P4, RP11-309P22.1, TMSB4XP2, C1orf141, LRRC18, H3-3B, TDO2, MYNN, SIGLEC12, PDLIM1P4, AC005086.1, FYB1, LURAP1, KARS1P3, SYTL3, FAM197Y7, RPS3AP26, ASIC4, RPL23AP19, ZNF407, C2orf80, CTD-2542C24.2,
RPL35AP35, SIRPB1, EXOC6, AC005752.10, RPL9P18, SGTB, SUSD3, RP11-807C20.2, LIN7A, CTD-2062A1.2, NRBF2, RPL6P8, FPR1, STAR, PPIL4, B3GNT6, FBXL5, CLXN, AC005300.5, NMI, HMGB1P8, HNRNPA3P2, UBE2D1, CD14, NAMPT,
MTCO1P25, ANXA2P2, STX7, CSF3R, PRSS30P, RP11-730A19.5, KLHL2, YPEL5, WBP4, PROK2, SAT1, ZNF709, RP1-140K8.2, HCLS1, GCA, RPL17P44, ZNF708, GNG10, STK17B, ATP6V1G1, FCHO2, SRGN, CLECL1, OSBPL11, TUT7,
NRG1, FERRY3, CASS4, CLEC2B, TCERG1L, AOC4P, FBXO6, FCGR3B, ATP1B4, ZRSR2, RPL23AP16, DUSP6, SERPINB10, MNDA, IL23R, CLEC4M, RP4-576H24.2, LRRK2, RNF170, P2RY13, PSTK, SLC4A1AP, H3-5, LY75, SELL,
COQ7, AC005176.2, ANKRD12, FDPSP8, ALOX5AP, NCF4, ETFBKMT, ARID4A, HPSE, RPA4, ZNF215, RP11-331G2.6, RP11-745O10.4, ST8SIA4, RCHY1, TANK, RP11-209M4.1, AL592183.1, CTBS, CCR1, EPHB1, IRF2, DEFA3, TNFSF8, FOLR3,
HMGN1P10, ARSK, NAMPTP1, LYN, RP11-299H22.3, RUBCNL, CCDC163, OR10V3P, FAM197Y3, MROH7-TTC4, EVI2B, CIBAR1P2, OSBPL6, DNAJB14, CYSTM1, FXN, KLF2P4, FCGR1BP, AC012454.4, ASAH1, PHF11, TMEM169, RP11-128B16.5, C3AR1, CTB-167G5.6,
ZNF724, TMEM50B, ELF1, MAN1C1, CFAP68, CLEC4A, MAEA, ZSCAN16, CHURC1, RP13-93L13.2, CWC25, TTC32, CWC22, TATDN3, FGR, MMP25, SIRPA, RP11-383G10.3, KLKP1, RPL7P11, PTPN22, RP11-762H8.2, ELOVL7, TRPM1, APOA2,
CTD-2073O6.1, SPATA31C1, ITGAX, RP11-612J15.3, UBE2W, TLE4, RORB, MRPS33, FDXACB1, RYBP, LILRA6, GPR82, PTPRE, SDCBP, MORN2, TBC1D7, CAPZA2, BLOC1S3, TMEM167B, TMEM68, KCNJ15, EVI2A, VN1R1, IFNGR1, CXCL16,
CCDC28A, MIOX, DYNC1I1, RPL23AP75, FLI1, FTL, TSPAN32, LAMP2, NOP10, PPP2R3C, RP11-631M6.3, HSD17B11, ARHGAP15, ZNF681, TRIM34, TMEM167A, NBN, SERPINA1, ZNF69, CTC-338M12.13, RP11-685B14.1, TMEM17, STK4, CYCSP40, RP11-440K22.1
